delayed fertility
Mus musculus (genes given as human orthologs), Harmonizome dataset MPO Gene-Phenotype Associations

ability to produce live offspring occurring at a later than expected age (Mammalian Phenotype Ontology, MP_0002683)

Link: http://www.informatics.jax.org/searches/Phat.cgi?id=MP:0002683
Set type: phenotype
Association: gene-phenotype associations from phenotyping studies of knockout mice
Measurement: association by various assays depending on phenotype

Genes (16):
- ACTB (actin beta)
- ACVR2A (activin A receptor type 2A)
- AKAP12 (A-kinase anchoring protein 12)
- CD9 (CD9 molecule)
- COL1A1 (collagen type I alpha 1 chain)
- DNAJC6 (DnaJ heat shock protein family (Hsp40) member C6)
- FHL5 (four and a half LIM domains 5)
- FSHR (follicle stimulating hormone receptor)
- GHR (growth hormone receptor)
- GNRH1 (gonadotropin releasing hormone 1)
- INHBA (inhibin subunit beta A)
- KIT (KIT proto-oncogene, receptor tyrosine kinase)
- LPIN1 (lipin 1)
- NOS3 (nitric oxide synthase 3)
- OTX1 (orthodenticle homeobox 1)
- UBE2Q1 (ubiquitin conjugating enzyme E2 Q1)
